Organism: Rattus norvegicus
Source: Gene Ontology annotations
Aspect: cellular component
Evidence codes: IBA biological aspect of ancestor; IDA direct assay; IEA electronic annotation; IMP mutant phenotype; ISO sequence orthology

Genes annotated directly (11):
- Cyba (cytochrome b-245 alpha chain): part of, IDA PMID:12241540; IDA PMID:15322091; IMP PMID:8798532; IBA; 2 more
- Cybb (cytochrome b-245 beta chain): part of, IDA PMID:12241540; IDA PMID:15322091; IBA; IEA; 1 more
- Duox1: part of, IBA; ISO
- Duox2: part of, IBA; ISO
- Ncf1 (neutrophil cytosolic factor 1): part of, IDA PMID:12241540; IBA; IEA; ISO
- Ncf2 (neutrophil cytosolic factor 2): part of, IEA; IBA; ISO
- Nox1: part of, IDA PMID:15322091; IBA; ISO
- Nox3: part of, IBA; IEA; ISO
- Nox4: part of, IDA PMID:15322091; IBA
- Noxa1: part of, IBA; ISO
- Rac1 (Rac family small GTPase 1): part of, ISO

Genes annotated directly: part of, IEA; ISO (5):
Duoxa1, Duoxa2, Ncf4, Noxo1, Rac2

GO term: NADPH oxidase complex
A enzyme complex of which the core is a heterodimer composed of a light (alpha) and heavy (beta) chain, and requires the cytosolic regulatory subunits at least NCF1/p47-phox, NCF2/p67-phox, NCF4/p40-phox and the small GTPase RAC1 or RAC2 for activity. Functions in superoxide generation by the NADPH-dependent reduction of O2.
Identifier: GO:0043020
Parent terms: is a plasma membrane protein complex; is a oxidoreductase complex
